Organism: Drosophila melanogaster
Source: Gene Ontology annotations
Aspect: cellular component
Evidence codes: IBA biological aspect of ancestor; IDA direct assay; IEA electronic annotation

Genes annotated directly (21):
- Atg3 (Autophagy-related 3): located in, IDA PMID:27720484
- Rab3-GAP (Rab3 GTPase activating protein): is active in, IBA | located in, IDA PMID:32248620
- Atg18a (Autophagy-related 18a): located in, IDA PMID:28331029
- Rab11 (Rab11): located in, IDA PMID:24356450
- Rab6 (Rab6): located in, IDA PMID:30111579
- TP53INP (Tumor protein p53 inducible nuclear protein): is active in, IBA | located in, IEA
- Rab23 (Rab23): is active in, IBA | located in, IEA
- zda (zonda): located in, IDA PMID:28904211
- Vps16A (Vacuolar protein sorting 16A): located in, IDA PMID:24554766; IEA
- Synj (Synaptojanin): located in, IDA PMID:28331029
- Atg8a (Autophagy-related 8a): located in, IDA PMID:15296714; IDA PMID:20713604; IDA PMID:22863314; IDA PMID:23873149; 3 more
- Atg5 (Autophagy-related 5): is active in, IBA | located in, IDA PMID:23873149
- Atg8b (Autophagy-related 8b): located in, IDA PMID:15296714; IEA
- Sap-r (Saposin-related): located in, IDA PMID:28389479
- lqf (liquid facets): located in, IDA PMID:19305132
- Syx17 (Syntaxin 17): located in, IDA PMID:24554766
- Aduk (Another Drosophila Unc-51-like kinase): is active in, IBA | located in, IDA PMID:27717182
- Rab18 (Rab18): located in, IDA PMID:32248620
- Rab32 (Rab32): located in, IDA PMID:22348149
- Rack1 (Receptor of activated protein kinase C 1): located in, IDA PMID:22562043
- ref(2)P (refractory to sigma P): located in, IDA PMID:24374083

Genes annotated directly: located in, IEA (7):
- dor (deep orange)
- Vps15 (Vacuolar protein sorting 15)
- Glys (Glycogen synthase)
- lva (lava lamp)
- CG2611 (uncharacterized protein)
- Wdr24 (WD repeat domain 24)
- Vps16B (Vacuolar protein sorting 16B)

Genes annotated directly: is active in, IBA (6):
Sting, Atg1, Atg13, Atg9, CG8155, Atg14

Further genes annotated to more specific terms (8):
Atg12 Atg16 ema Pi3K59F Rab2 Rab30 Rab7 Ykt6

GO term: autophagosome
A double-membrane-bounded compartment that engulfs endogenous cellular material as well as invading microorganisms to target them to the lytic vacuole/lysosome for degradation as part of macroautophagy.
Identifier: GO:0005776
Synonyms: autophagic vacuole
Parent terms: is a vacuole
Child terms with annotated genes: autophagosome membrane (13); amphisome (2)
